# non apoptotic cell death variant

Organism: Caenorhabditis elegans
Source: WormBase phenotype annotations

Animals exhibit variations in the specific activation or halting of processes within a cell that occur through necrosis or programmed cell death pathways different from apoptosis, so that its vital functions markedly cease, rather than simply deteriorating gradually over time, which culminates in cell death, compared to control.

Genes whose perturbation gives this phenotype (5):
- sek-1 (Dual specificity mitogen-activated protein kinase kinase sek-1): (allele) WBPaper00040855
- lin-29 (C2H2-type domain-containing protein;Zinc finger transcription factor lin-29): (allele) WBPaper00040855; (RNAi) WBPaper00040855
- tir-1 (ADP-ribosyl cyclase/cyclic ADP-ribose hydrolase;NAD(+) hydrolase tir-1;Sterile alpha and TIR motif-containing protein 1): (allele) WBPaper00040855; (RNAi) WBPaper00040855
- 21ur-15583 (ncRNA): (allele) WBPaper00040855
- pqn-41 (Polyglutamine-repeat protein pqn-41): (allele) WBPaper00040855; (RNAi) WBPaper00040855

Further genes annotated to more specific terms (10):
- hus-1 (Checkpoint protein)
- mre-11 (Double-strand break repair protein mre-11)
- clk-2 (Telomere length regulation protein clk-2)
- atm-1 (Serine/threonine-protein kinase ATM)
- cdc-25.1 (M-phase inducer phosphatase cdc-25.1)
- cep-1 (Transcription factor cep-1)
- msh-2 (DNA mismatch repair proteins mutS family domain-containing protein)
- cdc-25.3 (M-phase inducer phosphatase cdc-25.3)
- mrt-2 (Cell cycle checkpoint protein RAD1 homolog mrt-2)
- wee-1.1 (Membrane-associated tyrosine- and threonine-specific cdc2-inhibitory kinase wee-1.1)

Identifier: WBPhenotype:0001173
Parent terms: is a programmed cell death variant
Child terms with annotated genes: radiation induced reproductive cell death variant (10)
